Organism: Arabidopsis thaliana
Source: Gene Ontology annotations
Aspect: molecular function
Evidence codes: IEA electronic annotation

Genes annotated directly (2):
- MTHFR1: enables, IEA
- MTHFR2: enables, IEA

GO term: methylenetetrahydrofolate reductase (NADH) activity
Catalysis of the reaction: (6S)-5-methyl-5,6,7,8-tetrahydrofolate + NAD+ = (6R)-5,10-methylene-5,6,7,8-tetrahydrofolate + NADH + H+.
Identifier: GO:0106312
Parent terms: is a methylenetetrahydrofolate reductase [NAD(P)H] activity
